L-methionine (S)-S-oxide reductase activity
Canis lupus familiaris, Gene Ontology annotations

Catalysis of the reaction: [thioredoxin]-disulfide + L-methionine + H2O = L-methionine (S)-S-oxide + [thioredoxin]-dithiol.

Identifier: GO:0033744
Synonyms: methionine-S-oxide reductase activity
Parent terms: is a oxidoreductase activity, acting on a sulfur group of donors, disulfide as acceptor
Aspect: molecular function
Evidence codes: IBA biological aspect of ancestor

Genes annotated directly (1):
- MSRA (methionine sulfoxide reductase A): enables, IBA
